Organism: Homo sapiens
Source: Enrichr library DisGeNET
Set type: genes associated with a disease
Resource: https://www.disgenet.org

Genes (25):
CD247, CD34, CDR3, CSF2, CSF3, CSF3R, EPO, HAVCR2, HLA-C, HLA-DRB1, IFNG, IL1A, IL1B, IL3, IL6, KIT, LAT, MLC1, NOTCH1, POT1, PRF1, RBM45, TBX21, TNFSF10, ZAP70

Set: Severe Aplastic Anemia
